Kinase: TESK1 (testis associated actin remodelling kinase 1)
Species: Homo sapiens
Database: KEA3, STRING.bind library
Content: physical partners from STRING

Interacting proteins (15):
IGDCC3, PDZD2, PARVA, A1BG-AS1, MAGI3, CASK, SGK3, SPRY4, BIRC6, SPRY2, LNX1, DLG5, YWHAB, GRID2IP, PATJ
